movement disease
Danio rerio, Alliance of Genome Resources disease annotations

A brain disease that is characterized by a clinical syndrome of either hyperkinetic movement or hyperkinetic movement unrelated to weakness or spasticity.

Identifier: DOID:480
Synonyms: Dyskinesia Syndrome; dyskinesia syndromes; Etat Marbre; Movement Disorder; Movement Disorders; Movement Disorder Syndrome
Parent terms: is a central nervous system disease; is a brain disease
Child terms with annotated genes: guanidinoacetate methyltransferase deficiency (1); Parkinsonism (462); congenital mirror movement disorder (6); neurodevelopmental disorder with involuntary movements (2); choreatic disease (188); Stiff-Person syndrome (4); Angelman syndrome (3); tic disorder (14); pantothenate kinase-associated neurodegeneration (7); multiple system atrophy (23); dystonia (74); progressive supranuclear palsy (12); Wilson disease (9); Dyskinesias (570)
Further genes annotated only to more specific terms: 962
Evidence codes: IEA electronic annotation

Associated genes (27):
- aspa (aspartoacylase): implicated via orthology, IEA based on Aspa (Rno)
- atp2b3a (ATPase plasma membrane Ca2+ transporting 3a): implicated via orthology, IEA based on Atp2b3 (Rno)
- atp2b3b (ATPase plasma membrane Ca2+ transporting 3b): implicated via orthology, IEA based on Atp2b3 (Rno)
- comta (catechol-O-methyltransferase a): implicated via orthology, IEA based on Comt (Rno)
- comtb (catechol-O-methyltransferase b): implicated via orthology, IEA based on Comt (Rno)
- drd2a (dopamine receptor D2a): implicated via orthology, IEA based on DRD2 (Hsa)
- drd2b (dopamine receptor D2b): implicated via orthology, IEA based on DRD2 (Hsa)
- drd4-rs (dopamine receptor D4 related sequence): implicated via orthology, IEA based on Drd4 (Rno); IEA based on DRD4 (Hsa)
- drd4a (dopamine receptor D4a): implicated via orthology, IEA based on DRD4 (Hsa)
- drd4b (dopamine receptor D4b): implicated via orthology, IEA based on DRD4 (Hsa); IEA based on Drd4 (Rno)
- efnb3a (ephrin B3a): implicated via orthology, IEA based on Efnb3 (Mmu)
- efnb3b (ephrin B3b): implicated via orthology, IEA based on Efnb3 (Mmu)
- gstm.1 (glutathione S-transferase mu, tandem duplicate 1): implicated via orthology, IEA based on GSTM1 (Hsa)
- gstm.2 (glutathione S-transferase mu tandem duplicate 2): implicated via orthology, IEA based on GSTM1 (Hsa)
- gstp1.1 (glutathione S-transferase pi 1.1): implicated via orthology, IEA based on GSTP1 (Hsa)
- gstp1.2 (glutathione S-transferase pi 1.2): implicated via orthology, IEA based on GSTP1 (Hsa)
- htr1ab (5-hydroxytryptamine receptor 1A b): implicated via orthology, IEA based on Htr1a (Rno)
- htr1b (5-hydroxytryptamine receptor 1B): implicated via orthology, IEA based on Htr1b (Rno)
- mt-atp6 (ATP synthase 6, mitochondrial): implicated via orthology, IEA based on MT-ATP6 (Hsa)
- nr4a1 (nuclear receptor subfamily 4, group A, member 1): implicated via orthology, IEA based on Nr4a1 (Rno)
- pde10a (phosphodiesterase 10A): implicated via orthology, IEA based on PDE10A (Hsa)
- penkb (proenkephalin b): marker via orthology, IEA based on Penk (Rno)
- polg (polymerase (DNA directed), gamma): implicated via orthology, IEA based on POLG (Hsa)
- prkar1b (protein kinase, cAMP-dependent, regulatory, type I, beta): implicated via orthology, IEA based on Prkar1b (Rno)
- ttpa (tocopherol (alpha) transfer protein): implicated via orthology, IEA based on TTPA (Hsa)
- upb1 (ureidopropionase, beta): implicated via orthology, IEA based on UPB1 (Hsa)
- wars2 (tryptophanyl tRNA synthetase 2, mitochondrial): implicated via orthology, IEA based on MSW1 (Sce)
